Organism: Homo sapiens
Source: Harmonizome dataset HPO Gene-Disease Associations
Set type: phenotype
Association: gene-phenotype associations by mapping disease genes to disease phenotypes
Measurement: association by data aggregation

Genes (28):
- ABCC9 (ATP binding cassette subfamily C member 9)
- AKT1 (AKT serine/threonine kinase 1)
- B9D1 (B9 domain containing 1)
- B9D2 (B9 domain containing 2)
- CC2D2A (coiled-coil and C2 domain containing 2A)
- CEP290 (centrosomal protein 290)
- GJB2 (gap junction protein beta 2)
- GJB6 (gap junction protein beta 6)
- IL36RN (interleukin 36 receptor antagonist)
- KDM5C (lysine demethylase 5C)
- KLLN (killin, p53 regulated DNA replication inhibitor)
- MKS1 (MKS transition zone complex subunit 1)
- PIK3CA (phosphatidylinositol-4,5-bisphosphate 3-kinase catalytic subunit alpha)
- PKP1 (plakophilin 1)
- PTEN (phosphatase and tensin homolog)
- RAB3GAP1 (RAB3 GTPase activating protein catalytic subunit 1)
- RAB3GAP2 (RAB3 GTPase activating non-catalytic protein subunit 2)
- RPGRIP1 (RPGR interacting protein 1)
- RPGRIP1L (RPGRIP1 like)
- SDHB (succinate dehydrogenase complex iron sulfur subunit B)
- SDHC (succinate dehydrogenase complex subunit C)
- SDHD (succinate dehydrogenase complex subunit D)
- SLC39A4 (solute carrier family 39 member 4)
- TCTN2 (tectonic family member 2)
- TMEM216 (transmembrane protein 216)
- TMEM231 (transmembrane protein 231)
- TMEM67 (transmembrane protein 67)
- WDPCP (WD repeat containing planar cell polarity effector)

Gene list: furrowed tongue
OMIM mapping confirmed by DO. [SN]. (Human Disease Ontology, DOID_11514)
Link: http://compbio.charite.de/hpoweb/showterm?id=HP:0000221
